fhl1
Homo sapiens, Harmonizome dataset GeneRIF Biological Term Annotations

four and a half LIM domains 1. This gene encodes a member of the four-and-a-half-LIM-only protein family. Family members contain two highly conserved, tandemly arranged, zinc finger domains with four highly conserved cysteines binding a zinc atom in each zinc finger. Expression of these family members occurs in a cell- and tissue-specific mode and these proteins are involved in many cellular processes. Mutations in this gene have been found in patients with Emery-Dreifuss muscular dystrophy. Multiple alternately spliced transcript variants which encode different protein isoforms have been described.[provided by RefSeq, Nov 2009] (NCBI Entrez Gene Database, 2273)

Set type: biological term
Association: gene-biological term associations from literature-supported statements describing functions of genes
Measurement: association by literature curation

Genes (9):
CFH, CFHR1, FHL1, FHL2, HOXD13, KCNA5, NRIP1, PLG, TLX1
